nuclear lumen
Drosophila melanogaster, Gene Ontology annotations

The volume enclosed by the nuclear inner membrane.

Identifier: GO:0031981
Parent terms: is a intracellular organelle lumen; part of nucleus
Child terms with annotated genes: nuclear exosome (RNase complex) (10); nuclear chromosome (163); nucleoplasm (632); nucleolus (386); nuclear matrix (9); nuclear periphery (31)
Aspect: cellular component
Further genes annotated only to more specific terms: 1053
Evidence codes: IDA direct assay; IEA electronic annotation

Genes annotated directly (1):
- mbo (members only): located in, IDA PMID:17032737

Genes annotated directly: located in, IEA (10):
Cfp1, CG17440, CG2972, CG8219, Cul2, Pus1, RPA3, Sf3b1, SMC3, Tnpo
